Gene set: larval ventral ganglion
Species: Homo sapiens
Database: Harmonizome dataset TISSUES Text-mining Tissue Protein Expression Evidence Scores
Description: Abdominal neuromere of the larva. The larval ventral ganglion is less complex than the brain, consists of a smaller number of neurons and shows in general a homomeric composition. Despite its reduced complexity, the larval ventral ganglion possesses peptidergic interneurons as well as neurosecretory cells producing peptide hormones, and receives sensory inputs of different modalities. (BRENDA Tissue and Enzyme Source Ontology, BTO_0004713)
Set type: tissue
Association: protein-tissue associations from automated text-mining of biomedical literature
Measurement: association by text-mining

Genes (2):
LGALS4, DDC
